Organism: Homo sapiens
Source: Gene Ontology annotations
Aspect: biological process
Evidence codes: IEA electronic annotation

Genes annotated directly (1):
- SHANK1 (SH3 and multiple ankyrin repeat domains 1): involved in, IEA

GO term: habituation
A decrease in a behavioral response to a repeated stimulus. This is exemplified by the failure of a person to show a startle response to a loud noise that has been repeatedly presented.
Identifier: GO:0046959
Parent terms: is a nonassociative learning
